hsa00400 Phenylalanine tyrosine and tryptophan biosynthesis
Homo sapiens, miEAA, miRWalk Pathways mature

microRNAs (10):
- hsa-miR-1-3p
- hsa-miR-16-5p
- hsa-miR-17-3p
- hsa-miR-196a-5p
- hsa-miR-335-5p
- hsa-miR-342-3p
- hsa-miR-484
- hsa-miR-769-5p
- hsa-miR-92a-3p
- hsa-miR-93-3p
